Therapeutic Target Database, successful target

Drugs by highest clinical status
Approved (orphan drug): SM-101 (inhibitor)
Phase 2: ARRY-797 (inhibitor); VX-745 (inhibitor)
Discontinued in Phase 2: KC706 (inhibitor)
Discontinued in Phase 1: SB 235699 (inhibitor)
Investigative: RWJ-68354 (inhibitor); ML-3375 (inhibitor); ML-3403 (inhibitor); ML-3163 (inhibitor); Phosphonothreonine (inhibitor); KT-5720 (inhibitor); STAUROSPORINONE (inhibitor); Ro31-8220 (inhibitor); AMP-PNP (inhibitor); KN-62 (inhibitor); CI-1040 (inhibitor); 4,5,6,7-tetrabromo-1H-benzo[d][1,2,3]triazole (inhibitor); Bisindolylmaleimide-I (inhibitor); RO-316233 (inhibitor)

Function: Serine/threonine kinase which acts as an essential component of the MAP kinase signal transduction pathway. MAPK12 is one of the four p38 MAPKs which play an important role in the cascades of cellular responses evoked by extracellular stimuli such as proinflammatory cytokines or physical stress leading to direct activation of transcription factors such as ELK1 and ATF2. Accordingly, p38 MAPKs phosphorylate a broad range of proteins and it has been estimated that they may have approximately 200 to 300 substrates each. Some of the targets are downstream kinases such as MAPKAPK2, which are activated through phosphorylation and further phosphorylate additional targets. Plays a role in myoblast differentiation and also in the down-regulation of cyclin D1 in response to hypoxia in adrenal cells suggesting MAPK12 may inhibit cell proliferation while promoting differentiation. Phosphorylates DLG1. Following osmotic shock, MAPK12 in the cell nucleus increases its association with nuclear DLG1, thereby causing dissociation of DLG1-SFPQ complexes. This function is independent of its catalytic activity and could affect mRNA processing and/or gene transcription to aid cell adaptation to osmolarity changes in the environment. Regulates UV-induced checkpoint signaling and repair of UV-induced DNA damage and G2 arrest after gamma- radiation exposure. MAPK12 is involved in the regulation of SLC2A1 expression and basal glucose uptake in L6 myotubes; and negatively regulates SLC2A4 expression and contraction-mediated glucose uptake in adult skeletal muscle. C-Jun (JUN) phosphorylation is stimulated by MAPK14 and inhibited by MAPK12, leading to a distinct AP-1 regulation. MAPK12 is required for the normal kinetochore localization of PLK1, prevents chromosomal instability and supports mitotic cell viability. MAPK12-signaling is also positively regulating the expansion of transient amplifying myogenic precursor cells during muscle growth and regeneration.
EC number: EC 2.7.11.24
Class: Kinase
Synonyms: Stress-activated protein kinase 3; SAPK3; Mitogen-activated proteinkinase p38 gamma; Mitogen-activated proteinkinase 12; MAPK12; Extracellular signal-regulated kinase 6; ERK6; ERK5; ERK-6
Gene: MAPK12
Target: MAP kinase p38 (MAPK12)
